DOP1A (Homo sapiens): relations recorded in curated interaction databases

DOP1A interacts with ACTC1 (IntAct/BioGRID) [PMID 30021884]; EGFR (BioGRID) [PMID 28065597]; GPR17 (BioGRID) [PMID 33961781]; HNRNPL (BioGRID) [PMID 28611215]; NPTN (BioGRID) [PMID 33961781]; PRKN (BioGRID) [PMID 35256949]; RAB11A (BioGRID) [PMID 34079125]; RAC3 (BioGRID) [PMID 31871319]; SFN (IntAct/BioGRID) [PMID 36931259]; TACSTD2 (BioGRID) [PMID 33961781]; VAPB (IntAct/BioGRID) [PMID 28514442, 33961781]; VIRMA (BioGRID) [PMID 29507755]; YWHAG (IntAct/BioGRID) [PMID 36931259]; YWHAH (IntAct/BioGRID) [PMID 36931259]; YWHAQ (IntAct/BioGRID) [PMID 36931259].